Organism: Macaca mulatta
Source: Gene Ontology annotations
Aspect: biological process
Evidence codes: IBA biological aspect of ancestor; IEA electronic annotation

Genes annotated directly: involved in, IEA; IBA (8):
ENO1, GPI, TPI1, HK2, HK1, PGK1, ALDOA, ENO3

Genes annotated directly: involved in, IBA; IEA (16):
A0A1D5R147, ALDOB, ALDOC, ENO2, ENO4, GAPDH, GAPDHS, GCK, HK3, HKDC1, LOC694593, LOC704249, LOC710798, pgi, PGK2, PKLR

Genes annotated directly: involved in, IEA (13):
ADPGK BPGM LOC696959 LOC714548 PARP6 PFKFB2 PFKL PFKM PFKP PGAM1 PGAM2 PKM UCP2

GO term: glycolytic process
The chemical reactions and pathways resulting in the breakdown of a carbohydrate into pyruvate, with the concomitant production of a small amount of ATP and the reduction of NAD(P) to NAD(P)H. Glycolysis begins with the metabolism of a carbohydrate to generate products that can enter the pathway and ends with the production of pyruvate. Pyruvate may be converted to acetyl-coenzyme A, ethanol, lactate, or other small molecules.
Identifier: GO:0006096
Parent terms: is a pyruvate metabolic process; is a generation of precursor metabolites and energy; is a carbohydrate catabolic process; is a pyridine nucleotide catabolic process; is a ADP catabolic process; is a ATP metabolic process; is a nicotinamide nucleotide metabolic process; part of aerobic respiration
Child terms with annotated genes: glycolytic process through fructose-6-phosphate (8)
